GO term: urea metabolic process
Species: Arabidopsis thaliana
Database: Gene Ontology annotations
Description: The chemical reactions and pathways involving urea, the water soluble compound O=C-(NH2)2.
Identifier: GO:0019627
Synonyms: urea metabolism
Parent terms: is a small molecule metabolic process; is a nitrogen cycle metabolic process
Child terms with annotated genes: urea cycle (3); urea catabolic process (4)
Aspect: biological process
Evidence codes: IBA biological aspect of ancestor

Genes annotated directly (3):
- URED (urease accessory protein D): involved in, IBA
- UREF (urease accessory protein F): involved in, IBA
- UREG (urease accessory protein G): involved in, IBA

Further genes annotated to more specific terms (4):
AT4G24830, ARGAH2, URE, ARGAH1
